Organism: Mus musculus
Source: Mouse Genome Informatics, Mammalian Phenotype annotations of single-gene genotypes

Genes whose perturbation gives this phenotype (1):
- Ctsl (cathepsin L): Ctsl<nkt>/Ctsl<nkt> PMID:12163394

Phenotype: periodontal ligament necrosis
morphological changes resulting from pathological death of periodontal ligament tissue; usually due to irreversible damage
Identifier: MP:0030515
Synonyms: necrotic periodontal ligament
Parent terms: is a abnormal periodontal ligament morphology
